# Status Epilepticus

Organism: Homo sapiens
Source: miEAA, HMDD precursor

microRNAs (2):
- hsa-mir-146a
- hsa-mir-126
